Organism: Gallus gallus
Source: Gene Ontology annotations
Aspect: biological process
Evidence codes: IEA electronic annotation

Genes annotated directly (1):
- BMP7 (bone morphogenetic protein 7): involved in, IEA

GO term: nephrogenic mesenchyme morphogenesis
The process in which the anatomical structures of a nephrogenic mesenchymal tissue are generated and organized. Nephrogenic mesenchyme is the tissue made up of loosely connected mesenchymal cells in the nephron.
Identifier: GO:0072134
Parent terms: is a kidney mesenchyme morphogenesis; part of nephrogenic mesenchyme development
